Organism: Homo sapiens
Source: GenCC gene-disease validity submissions

Genes (1):
- ARPC4 (actin related protein 2/3 complex subunit 4): moderate (autosomal dominant, Ambry Genetics); strong (autosomal dominant, Labcorp Genetics (formerly Invitae)) PMID:35047857; strong (autosomal dominant, G2P) PMID:35047857 PMID:36513617; strong (autosomal dominant, PanelApp Australia) PMID:35047857; 1 more

Disease: developmental delay, language impairment, and ocular abnormalities
Identifier: MONDO:0859324
